Organism: Mus musculus (genes given as human orthologs)
Source: Harmonizome dataset MPO Gene-Phenotype Associations
Set type: phenotype
Association: gene-phenotype associations from phenotyping studies of knockout mice
Measurement: association by various assays depending on phenotype

Genes (44):
ALKBH1, ALX1, APAF1, BMP1, BMPER, CACNA1S, CHUK, DKK1, DLX5, DLX6, DNMT3B, FGFR3, FOXC2, GJA1, GTF2IRD1, HECTD1, HHAT, HOXA1, LMX1A, LMX1B, MBTD1, MMP14, MN1, MNT, MSX2,
NELL1, NOG, NPR2, PEX2, PRKRA, PSIP1, PTCH1, RPS6KA3, RUNX2, SC5D, SCUBE1, SHH, SKI, SP3, TCOF1, TFAP2A, TGFB2, TWIST1, WDR19

Gene list: abnormal interparietal bone morphology
any structural anomaly of the bone of the cranium that lies above and anterior to the occipital bone in some mammals (Mammalian Phenotype Ontology, MP_0000077)
Link: http://www.informatics.jax.org/searches/Phat.cgi?id=MP:0000077
